Organism: Homo sapiens
Source: Enrichr library Rummagene signatures
Set type: gene sets mined from supplementary tables of open-access papers
Resource: https://rummagene.com/

Labelled up (14):
ANXA2, ANXA2P2, CAPG, CASP3, CSF1, ECM1, EEA1, FGL2, GALM, GSTO1, LPXN, LYN, NCF4, NRP1

Gene list: PMC8168470-Table 5.xlsx-Casp-4 GSDMD up-GSE50096-spleen4d
Study: PMC8168470, GSE50096
